# presynaptic membrane organization

Organism: Gallus gallus
Source: Gene Ontology annotations
Aspect: biological process
Evidence codes: IEA electronic annotation; ISS sequence or structural similarity

A process which results in the assembly, arrangement of constituent parts, or disassembly of a presynaptic membrane, including any proteins associated with the membrane, but excluding other cellular components. A presynaptic membrane is a specialized area of membrane of the axon terminal that faces the plasma membrane of the neuron or muscle fiber with which the axon terminal establishes a synaptic junction.

Genes annotated directly (1):
- CNTN2 (contactin 2): involved in, IEA; ISS

Further genes annotated to more specific terms (1):
- LRP4 (LDL receptor related protein 4)

Identifier: GO:0097090
Synonyms: pre-synaptic membrane organization; presynaptic membrane organisation
Parent terms: is a membrane organization; part of synapse organization
Child terms with annotated genes: presynaptic membrane assembly (1)
